Organism: Xenopus laevis
Source: Gene Ontology annotations
Aspect: biological process
Evidence codes: IEA electronic annotation

Genes annotated directly (1):
- kat7.L (lysine acetyltransferase 7 L homeolog): acts upstream of or within, IEA

GO term: positive regulation of hematopoietic stem cell proliferation
Any process that activates or increases the frequency, rate or extent of hematopoietic stem cell proliferation.
Identifier: GO:1902035
Synonyms: positive regulation of hemopoietic stem cell proliferation; up regulation of hematopoietic stem cell proliferation; up regulation of hemopoietic stem cell proliferation; up-regulation of hematopoietic stem cell proliferation; up-regulation of hemopoietic stem cell proliferation; upregulation of hematopoietic stem cell proliferation
Parent terms: is a regulation of hematopoietic stem cell proliferation; is a positive regulation of stem cell proliferation
Regulates: positively regulates hematopoietic stem cell proliferation
